Plasmacytoma
Homo sapiens, Harmonizome dataset DisGeNET Gene-Disease Associations

Link: https://www.disgenet.org/browser/0/1/0/C0032131
Set type: disease
Association: gene-disease associations curated from genetic association studies
Measurement: genetic association by data aggregation from genome-wide association and other genetic association studies

Genes (125):
IL10 IL6ST AICDA RTEL1 MMP13 CCND1 KIT ICAM1 ABL1 IL12RB2 MLH1 LOC105379528 TNFSF15 BCL2L1 CDK4 EPO CD6 IL1A PTPN6 MRPL28 GATA1 SOAT1 DAPK1 XBP1 MAPK3
PCYT1A POU2AF1 BCL10 TP53 PTPRC DAP SGSM3 CD99 BHLHA15 MYOM2 CAD EEF1A2 NUAK1 CDKN2B INA PSMB5 SELENBP1 PTEN AKT1 TNF MBD1 PCNA LOC102724971 LOC102723407 ALK
GNA15 MMP8 CAT PIGA CD79A FOXP1 SHBG FLNC RTL10 ITGB2 BTK CXCR5 PAX5 VEGFA CSF3 SOCS2 GLS LPL PCM1 SDC1 IFNA1 CD38 IFNA13 EBI3 BCL2
EBF1 MTTP CSNK1A1 FN1 PBK CD24 MS4A1 SOCS1 TNFRSF8 IL2 MGMT SUB1 IL1B NR0B2 EPOR FKBP2 FGFR3 SETBP1 FKBP1A NAPSA STAT3 KRT20 IRF4 MZF1 FOXM1
CD19 PRDM1 MCL1 STAT1 IL23R ITGAL CDKN2A TLR9 NXT1 IL3 SMUG1 FANCD2 LAIR1 ATM IL6R ABCB4 MYC IGF1 BRAF CCHCR1 ATG5 PECAM1 IGH IL6 DPP4
